# superficial stratum of r10BM

Organism: Mus musculus (genes given as human orthologs)
Source: Harmonizome dataset Allen Brain Atlas Adult Mouse Brain Tissue Gene Expression Profiles
Set type: tissue
Association: gene-tissue associations by differential expression of gene across tissues
Measurement: gene expression by in situ hybridization

High expression (1644):
PFN4, IQCF5, OSR2, ADAMTS16, SEPTIN7, TTLL9, SLCO6A1, DNASE1L3, SLC22A13, MUSTN1, DPY19L4, ADRA1D, AP5B1, SERPINA1, DAAM2, RYBP, RUFY2, ZC2HC1A, ABCD4, ZDHHC18, HNF4A, ARRB2, JARID2, EXOC5, CDKN2B,
SEMA3C, URGCP, TRIB2, SRPRB, NAA15, ZNF32, ZNF567, ZNF664, MBLAC2, TBC1D8B, LCK, CPXM2, ATP10B, PRSS45P, CDK6, ZNF565, CFP, PNMA5, FBXL9P, RRAS, TNIP3, SFMBT2, FNDC11, SRPK3, TNNI3,
SELENOV, IL20RB, HTR5A, PSMD14, CTRL, SNAPIN, SDR16C5, DAPK2, OR2V2, NYAP2, FGB, TPRG1L, SHC3, MORF4L1, ATP13A2, ORC3, LGSN, SLF1, YIPF1, ATM, PEDS1, TXNL4A, SOX10, SRP72, DTX2,
HOXA9, ATAD3A, ZNF385B, PCDHB16, ZBTB41, PPA2, METTL18, TAF4, RPS4Y1, MFAP2, EDC4, DBP, SFTPD, GSK3B, TMEM160, FAM149A, DDAH2, BDKRB2, DNMT1, SFN, MTMR4, PTPRCAP, DYNLRB1, CEBPA, TGIF2LX,
ADAM32, OBI1, ZNF420, GEMIN4, ZNF76, SYS1, TULP4, SEC61A2, CCDC15, NUDT21, MYH7, NSMCE1, ANGPTL1, TRIB3, TADA2A, PLIN5, CAVIN2, TBXA2R, ARHGAP44, PTAR1, EIF3C, KDM2B, MRPL32, VPS4A, ADTRP,
MYL9, ZC3H12C, HOXD4, LIPE, APLNR, PDLIM5, CCAR1, EARS2, NDUFA2, NALF1, PNPLA7, BTBD1, CNOT6L, TROAP, BSND, TMEM204, MPP4, RND3, MCM2, SNX11, PIK3CG, CNGB3, PTF1A, CHURC1, LMO2,
OR8H1, CCR3, DENND1B, RBM19, TNS2, RPS6, NUDT16, RPAP1, ZC3H8, GJC3, CCDC32, SELL, MAD2L2, CRAT, DDX18, SLC44A4, MOB3B, HIPK1, DPH6, PDCD1, ZNF521, LAG3, PIH1D1, LEFTY1, RBM26,
SPEN, SFRP1, DYRK1A, BTK, CCNL1, ZBTB7C, LMO7, ATP6V1C1, GJA8, DCT, SIN3A, ERCC8, TAAR2, F8, FAM217B, CXorf66, GRAMD2A, KLHDC2, MYPN, SLCO3A1, RAB43, IRX4, FOXL1, ATG16L1, SASS6,
HLF, FAM76B, GALC, CREB3L1, RPUSD4, UBA2, DPYSL5, ALPG, KMO, RAD21, NLRP12, UBL7, SEMA4A, SNAP47, EFCAB7, ZNF296, KRT13, MOGAT2, E2F5, PPP1R16A, PUDP, STAG3, GNGT2, RBMX2, EPHX3,
CCDC127, CCSER2, LY9, PDC, SLAMF9, NPM3, SP4, ZNF474, PDE1C, SLCO5A1, SPAG7, CTSS, ARMC7, C3orf52, CCNE2, PAX7, FBXW5, SGMS1, RIOK1, SMARCA4, SEC16B, GPR146, CFB, FHIT, TSR3,
ZFP37, TRMT11, CATSPER3, DLX5, GBP5, RPS20, ZNF524, TRAM2, RALA, TREM1, TMEM11, TCIRG1, ASPDH, TBC1D23, KRTCAP2, YPEL1, ACTR2, ADCY7, RPL14, UBE2G2, PANX3, BAZ2B, PDCL, LYRM9, RPL8,
USP25, DKK4, PSMB6, DHRS9, GRIN3B, GUCY1B1, CHCHD4, SCN3B, EML6, PCDHA13, NUFIP1, MORN3, AHCYL1, CYB5R4, MRPS35, RNF20, METTL22, BRAP, C1D, SRPK1, EMILIN2, COL22A1, HS1BP3, USP14, FBXL20,
RAB4A, RPP14, PLCXD2, GCNT2, PHAX, REG3G, STXBP5L, HIP1R, CLEC12A, DUSP7, EDDM3B, HYAL3, PGM2, OR52L1, PIGW, PPIH, ACER1, LRRC52, NR3C2, LOX, ARHGEF10, NUF2, PTK7, RABL3, TAF1D,
RYR3, NANOG, JUND, CLDN12, ASH1L, LARP1, ZDHHC12, NUDCD2, UCK1, MTERF3, DOCK11, STAT5A, BSG, OR52B4, INTS9, PDE4B, PODN, SPDL1, DNAAF5, CCR2, FAM120A, SEPTIN14, LRRC8E, SEC61G, ZFYVE1,
CNIH3, NMUR1, IL17RD, CXCR2, BCL2L11, RUSC2, HLCS, PPP2R2C, MOGAT1, TMEM45A, ZNF496, NR1D1, HORMAD1, HADHA, PTPN14, FBXO21, MAML3, PNRC1, COPS3, SZT2, PHF21B, BCL2L12, SLC71A1, AJUBA, EED,
KCTD21, RIN2, KLHL14, RIMS4, TMT1B, FASLG, SLC25A24, ADGRG2, MPZL2, CERS5, COL6A2, INSIG1, NPDC1, TIMP1, SEMA5B, EEA1, GBX2, G0S2, AJAP1, IL33R, KANK1, OSTN, GPX7, PSKH1, VANGL2,
MTCH1, LGALS9B, MRPL39, EFR3B, JAML, SRD5A3, DCSTAMP, FOXI1, SLC33A2, DNMT3B, COQ4, DPM3, AGFG2, PRPF18, CARHSP1, KXD1, CLDN11, FAM178B, PNN, PHTF2, GPR87, DENND5A, SMC5, GFAP, DPF2,
IKBKB, TEX55, PRR23A, RASA4, SGCE, SACK1H, SGSM2, SLC28A1, AGPAT3, IL17RC, ZFAND5, RBM44, CDC14A, ABHD11, DHRS7, ARRDC2, GET1, MYBBP1A, GPN3, PTRH2, FAM168B, PCDHA4, NTF4, LIG1, ATP12A,
SPRR1A, OBSCN, ARRDC1, L3HYPDH, TRIM28, CADPS, C2, LRRC10B, TRMT6, TMEM163, AQR, MTRF1L, ACP6, TMEFF1, CRH, GCNT3, PDK3, PPP1R7, ZFYVE21, EPB41L5, EFHD1, MGAT5B, ANO9, ZNF341, ARG1,
UNC45B, PLEKHH2, ACTN4, CASS4, ANLN, ZBTB37, TMEM220, YBX1, GJB1, PIP4P1, POLR3E, CKAP2, CALHM4, RELB, RRP7A, TSPYL5, CXCL16, SGO2, ARID1A, ST6GALNAC3, SS18L2, WNT7A, PLET1, FLYWCH2, ACSL1,
CBX2, MYBPC2, FGF23, RCBTB2, ZNF362, SAP18, AKAP6, HOXD13, AKAP1, COPS5, RANBP1, DLX2, PWP1, ECSIT, RIMOC1, UQCR11, RPL6, PATE2, RHCG, MAFG, GSN, OR2T8, TMF1, MKRN1, PLA2G4A,
GARIN5B, SLC2A5, TACR1, NAE1, USP9X, POU4F1, NRCAM, SUGP2, CTSV, SMTN, ASPA, HYAL1, OR3A3, BTG4, EPHA10, DNAJC5G, C2CD2, GPHN, MKI67, RNF144B, CD5L, ELMOD3, SLC38A9, GK5, MMP23B,
SLC7A6OS, CYB5A, COMMD3-BMI1, GFI1B, SAMHD1, MLXIPL, HTR2A, TGM5, SLC1A2, EFTUD2, THEM5, CASP2, IGF1, ZC3HC1, OPN4, GAB3, YARS1, RNF139, TTC8, ALG9, SASH1, PGLYRP1, LIME1, UTRN, RECQL4,
RPS16, DNAJC27, ADGRG3, RHBDF2, CCNG1, RNFT1, QRICH2, TKT, CALML5, CFAP20, HAND1, SNX20, DOCK3, VAX1, TCFL5, HDLBP, CHPT1, CTNS, ADAM21, FGL1, CRADD, SPCS2, CDS2, ZDHHC4, RNF133,
SCN11A, ZNF358, DCAF5, RBM4B, BTC, FNDC3B, RUBCNL, EPB41L1, SHH, TTYH2, GATB, TEX12, PPT1, UBE2O, ATP1B3, DTX3, NCAPG, ITLN1, SNAI3, GAB1, GATA5, IMPA2, C3, PRR5, SLC4A1,
TMEM52B, GALNT11, POLR3A, TMUB1, LAT, HES7, ATF7, BTBD10, RAB39A, LRRC42, TEX11, FRMD4B, GPSM3, WDR55, PREB, UBA3, DNAH11, SSR4, NHEJ1, OR6S1, MMRN1, SEC16A, RNF115, IQCJ, RPS6KL1,
ZNF518A, RAB3IL1, NSUN3, GJD2, DPYSL4, CCT8, MAEA, RFX4, CDH17, ARNT2, GNL3, TPD52L2, CXCL3, SOX12, AKR1E2, RGS17, G6PC1, RPE65, AZIN2, MIA2, ODF2L, FAM221A, ATP10A, DIAPH3, NDRG2,
FN1, NFKBIE, NEMP1, RAB11FIP4, LMF1, PID1, WDHD1, CTNND2, TMPRSS11D, MALL, ZWILCH, NEK8, DDX39A, ME1, EDF1, GRAP2, IGFBP6, PANK4, ATG4A, HCRTR2, MOG, ABCB11, SLC10A7, HPS4, ISG15,
TESK1, PABIR1, COX16, MDFI, ACKR2, SSC4D, IL15RA, STX8, OSTM1, VEZF1, TMTC4, C1GALT1, ANTXR1, SIRT3, FBXL6, TULP3, SLC22A25, GJA3, COPB2, FSHB, TWF2, TBC1D31, RTKN, ADAM19, HEMK2,
RBBP8, GATA2, DENND4A, C8orf33, H3C8, RMDN1, P2RY14, KCNE4, TMEM37, USP53, GBE1, MREG, LHX4, SDF4, ZNF367, CDK16, WDR74, CCNDBP1, C19orf18, FANCE, UNC119, SPESP1, TXNIP, FGF19, NRG2,
EBF2, NOX1, RETSAT, BMX, ZNF804B, AGTR1, SINHCAF, TBXT, BPIFA1, MRAS, ISLR2, RPTN, CLASP2, IL20RA, FJX1, SLX9, MAP1LC3A, MDC1, MRNIP, FSD2, CYP26B1, KLHL28, MAST4, SORT1, MARCHF1,
ENKD1, PAM, SMC6, RACK1, PCLAF, TLCD4, NKAIN3, C1GALT1C1, ENTREP1, SLC38A1, SPMAP2, HORMAD2, ADAT1, TMEM135, CTDSPL, C21orf91, IFFO2, ZNF503, LRRC69, ZNF770, SORCS1, FIGN, NLRX1, ANKRD33, KCNQ3,
FOSL2, SLC18A1, CDX2, PRSS21, CCN4, CREB3L3, IFT54, RASSF2, ABTB2, USP21, GABRG1, TENT5D, CCDC83, ONECUT1, RGP1, AKAP10, VWF, G3BP1, CCDC82, RGS5, OR4B1, MPZ, PISD, SFXN3, ABCA4,
USO1, MRPL54, COP1, NCF1, MIS18BP1, PLSCR3, TOP2A, MAN1B1, FCER1G, SPTA1, H2BC17, OR5J2, PHLDB1, MCUR1, CIDEB, EVA1A, PAIP2, KLHL31, FIBP, SPACA3, TLR1, H1-8, SUCLA2, MATN3, HAX1,
B4GALT4, LGI2, BID, CEACAM19, ZFP69, EIF2S1, CENPP, CD274, RBPJL, DCTD, OSGIN1, PCOLCE, DMWD, KCNG1, MANBAL, FSD1, SCNN1A, LSM14B, PARVG, GRAP, CLDN14, TOPORS, NIT2, PADI2, FBLN7,
RBPJ, PRSS42P, KCNA6, SEMA3D, CTBS, ANO2, SLC35B3, TMEM97, IRF1, KANK2, ZNF773, PARD6G, STAC, YOD1, IRAK3, NPAS4, TNS3, MPDZ, VPS11, RSPO2, OXA1L, NAT8, RALYL, EMP1, CYP1B1,
TAF3, NUDT15, COX6A1, SHQ1, SLC25A35, RGS14, CDK5R1, ADCK5, ZNF235, RIPK1, PTS, LILRB3, PRUNE2, GOLPH3L, KMT5C, WAC, GPR108, RPH3AL, CABCOCO1, LCN6, ZNF174, DBNL, PTGER3, MANSC1, ABCG2,
P2RY10, BDH2, BHLHA15, FAM162A, CNTN2, MYNN, WIPF1, SWI5, MAG, PKD1L1, TBX20, GDF9, SH3PXD2B, IL1R2, SNRNP35, SLC25A17, TPD52, THUMPD1, DECR1, CDK15, FREM1, PPDPF, ARHGEF2, CER1, RAB5C,
LRRC3B, CFAP298, LPAR3, ADH4, ENOX2, ARL14, SETBP1, RALGPS1, OR52B2, PGD, METTL4, INTS6L, LAMP1, RALY, IKZF1, C12orf42, GLT1D1, CTIF, C1QTNF9B, SEPHS1, TTPA, BPNT2, RPS13, MYL6, ATP6V1G2,
TMLHE, SLC35H1, CCDC87, ZNF471, CTLA4, PRNP, SBNO1, SYNE4, NTN3, KCNE3, DSTN, FAM193A, SLC15A1, ZAN, ASB5, TFCP2, MED12, PRKAG3, CBR3, RAB26, COL4A6, CPA1, DAP3, TUB, KCNRG,
PFKL, ANKRD46, LRRC15, EIF4ENIF1, RPS6KA6, TTLL6, RAD54B, HSPA12B, NOTCH3, USB1, TMEM169, DAZAP2, FAM180A, NEK2, ADAM29, GUCA1B, RBIS, NDRG1, VDR, NUP43, PDZK1, KIF26B, WDR41, HES2, MACROH2A1,
POU4F3, SUCNR1, TRAF7, MAGEE2, SLFNL1, SPEF1, RUNDC1, DCST1, LUM, SMARCC1, ZBTB40, TLR7, PRKCZ, CCDC28B, IFT88, PLIN1, GPR61, SCAMP4, MMP15, ASB10, AGO2, CREB5, TBC1D9B, DPYD, UTP15,
SLC10A6, GFER, MRM2, MMP3, PATZ1, CSTA, IL2RA, A1CF, FZD1, IFIT1, GRN, SERPINB13, PEX6, USH1C, SGK1, CIAO3, NLRP5, TMPRSS6, TMEM95, CAV1, NOP16, TRIM2, BPIFB2, SH3BGRL2, NEB,
PPARG, MRPL37, POU2AF1, CREG2, ZNF750, ARHGAP17, NAGA, KRCC1, RTTN, C9orf43, NOL3, CEP162, KLK6, METTL6, CRISPLD2, BBS7, KCNJ12, FGF21, ACCS, OLFM2, TMEM245, PRDX1, OR52D1, LIPI, RER1,
GGPS1, KDM4B, GGN, KCNQ1, SPMIP3, GGT1, USP54, PYY, ACSF3, JKAMP, ALS2CL, GPR75, PLK3, MRPS18C, TRIO, HMG20A, SECISBP2, PTX4, TEKT3, MCPH1, MTRR, RIBC1, MBD4, STOML2, CLDN4,
CLCA1, NPC1L1, GBA1, ESPL1, FHL5, PSMB5, UTP6, MORC3, DCXR, CMTM5, CSTPP1, WDR18, KHK, CYB561D1, CTSK, ROMO1, CCDC22, OSBPL2, SOCS6, CCDC25, ZSWIM2, FAM170A, SLC17A2, APAF1, GLYAT,
COL19A1, ASTL, TMEM202, UBFD1, SPAG11B, STAT3, TAGLN3, PDIK1L, PICALM, WNT8B, CSNK2A2, HEATR6, FAIM, OR4M1, FAM151B, PLAC8L1, TSPAN3, FCGR2A, ZNF729, SNX14, TRAK1, SLC36A4, BCL6B, SOX6, THBD,
ZC3H6, TMBIM1, GPR88, PABPC1L, ARV1, YIPF6, INTS8, CPSF4L, ANGEL2, PRKCA, CAPS2, PRDM9, PTBP1, NOL6, LMTK3, RXRB, ALDH1A1, SEC31A, LY6D, ABCC1, ZNF2, TMEM38A, AVPR1A, OR13J1, TPP1,
ZNRD2, UHRF1, NAALAD2, RLN3, C5AR1, MYOM3, LMCD1, GINS4, MED4, TCAF2, KRT7, FYB2, UNCX, DSC3, ARSJ, RTKN2, IPO9, SLC41A2, ABCF2, POU2F1, TRPC3, PRDM6, NOC3L, TERB2, RETREG1,
REEP1, TEX36, LIPG, CD14, GZMK, CEL, RPL37A, ARHGAP19, GSC, MRPS31, R3HDML, RBSN, MCRS1, PRSS22, FAM3B, PPM1G, SPATA3, FNBP1, VAT1L, SLC35G2, MED28, MBTD1, LOXL4, CNIH1, SLC34A3,
LOXL2, PCF11, NECAB2, EEFSEC, SCNN1G, PADI1, C5orf63, FGF13, MARCKSL1, PTTG1, PDGFD, MARCHF4, DPPA4, EFL1, SAXO1, PLIN2, C4orf17, UGP2, TGFB3, ERMAP, SPATA7, SYCN, EGFL7, SERPINA11, PTPN18,
AMFR, AGPAT2, SLC22A3, NDUFAF1, TCIM, ERBB2, PYGO2, FBXO43, NODAL, SCEL, LCTL, NFE2L2, MEIS3, NFATC2IP, IGSF3, ZNRF4, ABCD1, CCNB2, GLIS1, OVCH2, UTS2, RALGPS2, NSL1, TCTA, HPCA,
ARL9, GEMIN6, PRAM1, ABCC12, GTF2A2, TRPV1, SLC6A4, MSH5, CTF1, GNGT1, PLCH2, REPS1, OR5A1, RAB20, RSPH4A, DNAJC3, AP5S1, SESN3, WDR31, RWDD2B, CSDE1, SLC16A10, BTG3, PIEZO1, RIT1,
TBX15, KLKB1, SAMD11, UBR4, TOR4A, KLK12, STN1, SPMAP2L, MARCHF8, ATP11A, ARHGAP22, CENPK, ZFAND2A, FCHO2, FA2H, KANSL2, NLRP2, PLAC1, HECTD2, SHCBP1, FAM149B1, SELENOK, TLK1, KIAA1328, PIM2,
NEURL3, SERPINB2, LY75, OCM, MAPK12, SAA2-SAA4, HSD3B1, FASTKD5, MED12L, STARD4, STIL, CCT6A, KLHL10, LYPD3, ATG12, ANXA13, YRDC, NSMCE3, TMC3, LSM2, NOC2L, NCOA2, COL5A2, NPVF, MATCAP2,
NOP9, PSMD11, AQP5, HSF4, OMG, ARHGAP45, ELP3, TLE6, MAGT1, CCDC34, SETD7, DBT, ADGRF2P, XRN2, VNN1, BBS10, AIRE, TMEM62, COX10, SHISAL2B, TLR2, TRIP11, TMEM258, PRR14L, LBX1,
S1PR4, TMOD3, CRNKL1, MAPKAPK2, KASH5, GBP3, SYAP1, SMO, CEP295, TXNDC8, ERP44, ZC3HAV1L, WRNIP1, CEP128, PCDHGB4, MAPK1IP1L, LILRA5, LHX5, DCC, SMPD1, GLTP, LIPT2, PLA2G10, C19orf44, KBTBD12,
PPP2R1A, ZNF623, FCGR2B, RRAGC, SLAMF7, SLCO2A1, CXCR1, TRIM47, ARHGEF18, STC1, THAP1, SLC51A, SCARA5, BBOF1, SNX24, USP50, TSSK2, BPNT1, ACTA2, RAB11FIP5, JMJD8, NRAS, TAS2R1, CERS4, C19orf67,
RTL8C, NME2, OR7A17, TMED4, WDPCP, DUS1L, RAB29, SPARC, RIPK2, WDR44, UPK3B, SOX17, MED18, PIR, PAK2, FILIP1L, JUNB, COL9A1, TEKT4, ZDHHC20, GPR84, BTF3L4, XIAP, PSMB3, COL24A1,
INSM2, WASHC3, NUDT16L1, TLR5, S100B, SERPINA7, ACADM, LEPROT, TMEM185B, ABHD14A, VARS1, ZFTA, LIN9, TCF25, ALOX15, KNSTRN, CD302, TTF2, HEY1, CMTM7, MYH13, PROC, NMU, COG4, CACNG7,
FABP1, MYOT, TSC22D1, CPAP, GRM6, MMP11, DPT, KRT32, CIMAP1D, ZNF250, SIT1, SAMD3, FZD9, MPPED2, ATRX, DNAJB7, CPNE4, WDR86, ITGA1, COL4A3, RGS19, ERICH6B, MRPL57, SULT4A1, CA3,
CCP110, CCER1, RBM38, IL36R, SCGB3A1, SLC6A19, CRP, GET4, CTSW, DDX31, SEMA6D, TMEM54, RABEP2, MORC2, PSMA6, GYPC, ACP2, TUT1, CCDC92, VPS51, CAPN3, HM13, SOS2, DNAJB13, LIG3,
ID3, CRK, E2F4, DRC10, HMX3, PSMD4, PPCS, TERF1, EPS8L3, SERPINB7, ATP5F1A, INTS7, ALDH9A1, TMEM125, MKLN1, SCGN, SPINK5, EHD4, ADI1, BNIPL, TAF6, MT-ND3, C3orf38, KLRG2, SORCS2,
GABRA1, EBP, PTGS2, APLF, B3GNT7, HPCAL1, BMPR2, NDUFV3, PEX5L, RCAN1, NEK5, TCHHL1, ZNF346, FGF5, TMEM132C, ELF4, RANBP6, MEGF8, SUN5, IPO13, DRAM1, NHLH1, PSAT1, DNAJA1, CRHR2,
ZNF408, PURG, TMEM101, DRC2, ODF4, TAP1, STARD5, ABCC4, MINPP1, TCF23, ING5, CDIPT, MOCOS, CD1D, RAMP1, SYCE1, AQP4, TBX6, PHKG2, COLEC12, SLC9B2, LSM6, SLC26A5, ARHGAP4, IRF7,
ATP4A, DHRS13, TMPRSS12, CENPT, CD55, SLC8B1, LDB1, LRRC49, ERAS, IDNK, GIN1, LIAT1, TKTL1, BRICD5, IRF4, SLC13A1, ITGA11, GABBR1, E2F1
